# biliary tract neoplasm

Organism: Homo sapiens
Source: Harmonizome dataset DISEASES Text-mining Gene-Disease Association Evidence Scores
Set type: disease
Association: gene-disease associations from automated text-mining of biomedical literature
Measurement: association by text-mining

A hepatobiliary benign neoplasm located_in the biliary tract. (Human Disease Ontology, DOID_0050625)

Genes (30):
MUC6, MUC2, MUC5B, MUC1, KRT7, CDX2, TP53, CYS1, KRT20, TFF2, BANF1, PITX1, EIF3A, S100P, ASXL1, NRAS, KRAS, EZH2, NCAM1, MIB1, HRAS, ALPG, ALPP, ALPL, TAP1,
KRT19, SMUG1, CDKN2A, SLC2A1, IGF2
